# MHC class II protein complex (GO:0042613)

Organism: Mus musculus
Source: miEAA, GO Annotations indirect mature

microRNAs (9):
mmu-miR-544-3p, mmu-miR-466c-5p, mmu-miR-466o-5p, mmu-miR-876-5p, mmu-miR-122-5p, mmu-miR-1904, mmu-miR-511-3p, mmu-miR-568, mmu-miR-466b-5p
